Organism: Drosophila melanogaster
Source: Gene Ontology annotations
Aspect: molecular function
Evidence codes: IBA biological aspect of ancestor; IDA direct assay; IEA electronic annotation; ISS sequence or structural similarity; NAS non-traceable author statement

Genes annotated directly (13):
- CG3216 (uncharacterized protein): enables, IEA; ISS; IBA
- Gyc76C: enables, IDA PMID:21893139; IDA PMID:24284209; IDA PMID:7706258; IEA; 1 more
- Gyc89Db: enables, IDA PMID:15159437; IDA PMID:15485853; IDA PMID:16341244; IEA; 1 more
- Gycalpha99B: enables, IDA PMID:16341244; IDA PMID:7797526; IEA; IBA
- Gycbeta100B: enables, IDA PMID:16341244; IDA PMID:7797526; IEA; IBA
- CG42637 (uncharacterized protein): enables, IEA; ISS
- CG34357 (uncharacterized protein): enables, IEA; IBA
- CG33958 (uncharacterized protein): enables, IEA; IBA
- Gyc32E: enables, NAS PMID:8104831; IEA; ISS; IBA
- CG31183 (uncharacterized protein): enables, IEA; ISS; IBA
- Gyc89Da: enables, IDA PMID:15485853; IDA PMID:16341244; IEA; IBA
- CG10738 (uncharacterized protein): enables, IEA; ISS; IBA
- Gyc88E: enables, IDA PMID:15159437; IDA PMID:15485853; IDA PMID:16341244; IDA PMID:18044974; 2 more

GO term: guanylate cyclase activity
Catalysis of the reaction: GTP = 3',5'-cyclic GMP + diphosphate.
Identifier: GO:0004383
Synonyms: guanylyl cyclase activity
Parent terms: is a cyclase activity; is a phosphorus-oxygen lyase activity
